Organism: Mus musculus
Source: Gene Ontology annotations
Aspect: molecular function
Evidence codes: IEA electronic annotation; ISO sequence orthology; ISS sequence or structural similarity

Genes annotated directly (6):
- Plcb1: enables, ISS; ISO; IEA
- Plcb2: enables, ISS; IEA; ISO
- Plcb3: enables, ISS; ISO; IEA
- Plcd1: enables, ISS; IEA; ISO
- Plcd4: enables, ISS; IEA; ISO
- Plcg1: enables, ISS; ISO; IEA

GO term: phosphatidylinositol phospholipase C activity
Catalysis of the reaction: a 1,2-diacyl-sn-glycero-3-phospho-(1D-myo-inositol) + H2O = 1D-myo-inositol 1-phosphate + a 1,2-diacyl-sn-glycerol + H+.
Identifier: GO:0120548
Synonyms: phosphatidylinositol phospholipase C-type activity
Parent terms: is a C-type glycerophospholipase activity
